nuclear export signal receptor activity
Arabidopsis thaliana, Gene Ontology annotations

Combining with a nuclear export signal (NES) on a cargo to be transported, to mediate transport of a the cargo through the nuclear pore, from the nuclear lumen to the cytoplasm. The cargo can be either a RNA or a protein.

Identifier: GO:0005049
Synonyms: NES receptor
Parent terms: is a nucleocytoplasmic carrier activity
Aspect: molecular function
Evidence codes: IBA biological aspect of ancestor; IEA electronic annotation; IGI genetic interaction; IMP mutant phenotype

Genes annotated directly (8):
- AT3G04490 (exportin-4 protein): enables, IEA
- AT3G08960 (ARM repeat superfamily protein): enables, IMP PMID:34153500
- AT4G38092 (exportin-4 protein): enables, IEA
- AT5G06120 (ARM repeat superfamily protein): enables, IEA
- HST: enables, IMP PMID:15738428; IEA; IBA
- PSD (ARM repeat superfamily protein): enables, IGI with SGD:S000001688 PMID:12913168
- XPO1A (exportin 1A): enables, IEA; IBA
- XPO1B (exportin 1B): enables, IEA; IBA

Genes annotated directly: enables, IBA (4):
AT1G12930, AT2G46520, AT3G17340, MOS14
